Organism: Homo sapiens
Source: Harmonizome dataset HuBMAP ASCT+B Annotations
Set type: cell type
Association: gene-cell type associations from curated genetic association studies
Measurement: association by various assays and literature curation

Genes (16):
ACKR4, CAV1, CD209, CD274, CLEC4G, CLEC4M, ICAM1, LYVE1, MARCO, MFAP4, NT5E, NUDT4, PECAM1, PTPRC, STAB2, TNFRSF9

Set: Lymph node_CT1_Lymphatic Endothelial Cell
Link: http://purl.obolibrary.org/obo/CL_0002138
